Organism: Homo sapiens
Source: Enrichr library Orphanet Augmented 2021
Set type: genes associated with a disease
Resource: http://www.orphadata.org/

Genes (101):
- ADAMTS12 (ADAM metallopeptidase with thrombospondin type 1 motif 12)
- AFAP1 (actin filament associated protein 1)
- AJUBA (ajuba LIM protein)
- AMOTL2 (angiomotin like 2)
- ANTXR1 (ANTXR cell adhesion molecule 1)
- ARHGAP29 (Rho GTPase activating protein 29)
- ARSJ (arylsulfatase family member J)
- BCAR3 (BCAR3 adaptor protein, NSP family member)
- CALD1 (caldesmon 1)
- CAV1 (caveolin 1)
- CAVIN1 (caveolae associated protein 1)
- CCN1 (cellular communication network factor 1)
- CCN2 (cellular communication network factor 2)
- CCND1 (cyclin D1)
- CHST3 (carbohydrate sulfotransferase 3)
- CKAP4 (cytoskeleton associated protein 4)
- CNN3 (calponin 3)
- COL12A1 (collagen type XII alpha 1 chain)
- COL1A1 (collagen type I alpha 1 chain)
- COL4A1 (collagen type IV alpha 1 chain)
- COL4A2 (collagen type IV alpha 2 chain)
- COL5A2 (collagen type V alpha 2 chain)
- CRIM1 (cysteine rich transmembrane BMP regulator 1)
- DCBLD2 (discoidin, CUB and LCCL domain containing 2)
- DKK1 (dickkopf Wnt signaling pathway inhibitor 1)
- DOCK1 (dedicator of cytokinesis 1)
- EFEMP1 (EGF-like fibulin extracellular matrix protein 1)
- EGFR (epidermal growth factor receptor)
- EPHA2 (EPH receptor A2)
- ERRFI1 (ERBB receptor feedback inhibitor 1)
- EVA1A (eva-1 homolog A, regulator of programmed cell death)
- EXT1 (exostosin glycosyltransferase 1)
- FAM114A1 (family with sequence similarity 114 member A1)
- FAT4 (FAT atypical cadherin 4)
- FBLIM1 (filamin binding LIM protein 1)
- FERMT2 (FERM domain containing kindlin 2)
- FKBP9 (FKBP prolyl isomerase 9)
- FN1 (fibronectin 1)
- FRMD6 (FERM domain containing 6)
- FST (follistatin)
- FSTL1 (follistatin like 1)
- GATA6 (GATA binding protein 6)
- GNG12 (G protein subunit gamma 12)
- GPR39 (G protein-coupled receptor 39)
- GPX8 (glutathione peroxidase 8 (putative))
- ITGA3 (integrin subunit alpha 3)
- ITGAV (integrin subunit alpha V)
- ITGB1 (integrin subunit beta 1)
- KDELR3 (KDEL endoplasmic reticulum protein retention receptor 3)
- KIRREL1 (kirre like nephrin family adhesion molecule 1)
- LAMB1 (laminin subunit beta 1)
- LAMB2 (laminin subunit beta 2)
- LAMC1 (laminin subunit gamma 1)
- LOX (lysyl oxidase)
- LOXL2 (lysyl oxidase like 2)
- LRIG3 (leucine rich repeats and immunoglobulin like domains 3)
- LTBP2 (latent transforming growth factor beta binding protein 2)
- MET (MET proto-oncogene, receptor tyrosine kinase)
- MYO1B (myosin IB)
- MYOF (myoferlin)
- NECTIN3 (nectin cell adhesion molecule 3)
- NGF (nerve growth factor)
- NTN4 (netrin 4)
- OSMR (oncostatin M receptor)
- P4HA2 (prolyl 4-hydroxylase subunit alpha 2)
- PALLD (palladin, cytoskeletal associated protein)
- PARVA (parvin alpha)
- PHLDB2 (pleckstrin homology like domain family B member 2)
- PLAT (plasminogen activator, tissue type)
- PLK2 (polo like kinase 2)
- PLOD2 (procollagen-lysine,2-oxoglutarate 5-dioxygenase 2)
- PLS3 (plastin 3)
- PTPN21 (protein tyrosine phosphatase non-receptor type 21)
- PTPRK (protein tyrosine phosphatase receptor type K)
- PXDC1 (PX domain containing 1)
- RAI14 (retinoic acid induced 14)
- RAPH1 (Ras association (RalGDS/AF-6) and pleckstrin homology domains 1)
- RCN1 (reticulocalbin 1)
- RND3 (Rho family GTPase 3)
- S100A16 (S100 calcium binding protein A16)
- SEPTIN10 (septin 10)
- SERPINE1 (serpin family E member 1)
- SERPINH1 (serpin family H member 1)
- SH3BP4 (SH3 domain binding protein 4)
- SH3D19 (SH3 domain containing 19)
- SMARCA1 (SNF2 related chromatin remodeling ATPase 1)
- SNAI2 (snail family transcriptional repressor 2)
- SNX7 (sorting nexin 7)
- SOWAHC (sosondowah ankyrin repeat domain family member C)
- SRPX (sushi repeat containing protein X-linked)
- SRPX2 (sushi repeat containing protein X-linked 2)
- SYDE1 (synapse defective Rho GTPase activating protein 1)
- TEAD1 (TEA domain transcription factor 1)
- THBS1 (thrombospondin 1)
- THSD4 (thrombospondin type 1 domain containing 4)
- TNC (tenascin C)
- TPBG (trophoblast glycoprotein)
- VEGFC (vascular endothelial growth factor C)
- WLS (Wnt ligand secretion mediator)
- WWTR1 (WW domain containing transcription regulator 1)
- YAP1 (Yes1 associated transcriptional regulator)

Set: Chondrosarcoma ORPHA:55880
